Gene set: zinc ion binding
Species: Homo sapiens
Database: Harmonizome dataset GO Molecular Function Annotations 2025
Description: Interacting selectively and non-covalently with zinc (Zn) ions. (Gene Ontology, GO_0008270)
Link: http://amigo.geneontology.org/amigo/term/GO:0008270
Set type: molecular function
Association: gene-molecular function associations from curated gene annotations
Measurement: association by literature curation

Genes (339):
POLR3K, ADAMTS4, RPH3A, KDM5A, TIMP2, TIMM10, TIMM9, BBOX1, ZFPM2, CDADC1, SEC23A, KDM1B, ATP13A2, RNF26, MBD1, SIRT2, QPCTL, PAPPA2, BKGD, S100A5, CALR, ZFP37, S100B, ZNF91, NUDT12,
PIAS4, TET1, RIGI, DPYS, IDE, SAMHD1, PLA2G15, P2RX4, HDAC4, ENPP1, PDE2A, HDAC10, ALAD, HIF1AN, ADAMDEC1, MDM2, QPCT, PITRM1, ENPP7, TARS1, TRIM8, SLFN13, PTGR2, GCH1, BHMT,
ZDHHC20, ENPP2, RABIF, IKZF5, ZNF195, SNRPC, SMPDL3A, PDXK, DPF3, TET2, MT1H, ANPEP, SHH, POLR1A, MT1X, ADH1A, POLR2L, LCN1, ALKBH8, KDM4C, GLI2, MSRB1, RNPEP, EEA1, IKZF4,
KDM5C, RNF112, ITGB1BP2, PRKN, RICTOR, ACOD1, RASGRP1, TRIM28, MT1B, TES, MSRB3, ALPP, UHRF1, RPS27, TRHDE, RBAK-RBAKDN, NSD1, RXRA, TIMM8B, TET3, SLC48A1, SLC4A8, ZNF711, ZNF75D, ZNF184,
COMMD3-BMI1, TIMP1, MMP23B, ENPEP, ADAMTS13, PLSCR1, SUV39H2, LTA4H, NT5E, MORC2, AIRE, KMT2A, SLC39A4, SIRT6, RBSN, HHIP, S100A8, KNG1, ZNF8, NUDT3, S100A13, GLO1, ZNF208, KMT2B, ESCO1,
ACR, ZMYND11, ZNF593, SOD1, SEC24A, DPP3, CXXC5, PHF8, MMP13, GRIN2B, RC3H1, RAG2, POLR1B, WDFY1, MMP9, CD4, SAP30L, CDA, POLR3B, SIRT5, ADAMTS3, GLRA1, SMAD3, CZIB, ADA,
LNPEP, IFIH1, CHD3, PTPN1, TK1, TMEM163, KDM5B, RASSF1, PHF5A, LANCL1, ZFYVE1, CPA2, MDM4, CSRP1, ASAH2, ADH5, PARP1, SMPDL3B, MT1M, BLM, SIRT3, NAALADL1, MT2A, POLR3A, PML,
PPARG, MMP16, GALT, RPS29, BIRC5, MT1F, RCHY1, TNKS, MMP12, MT1G, ERAP1, MT1E, WT1, LITAF, ADAM8, ADH1B, SEMG2, ZNF92, TRIM54, ZBTB32, ADAM33, ACMSD, CA2, USP21, SKI,
KDM2A, SIVA1, ZNF675, EGR1, POLA1, ADAM30, MYCBP2, FBXL19, ZNF205, CLIP1, APIP, ADA2, NQO2, ADH7, SEC24B, ZNF117, CDO1, BHMT2, CHURC1-FNTB, TNP2, ITPR3, DPEP1, GDA, NRG1, TRIM24,
ADH1C, ZNF2, ZCCHC4, UPB1, PEX10, ZNF93, PRDM2, MT1A, PRIMPOL, CA9, EPRS1, TP53, USP33, ZACN, KPNB1, KDM4A, THAP11, ZNF214, PHF2, RABGGTB, D2HGDH, ZIM2, PEX12, TNFSF10, SEC24D,
PAPPA, ZNF282, RNF2, PRM2, CNRIP1, S100A12, SIAH1, GTF2B, ARHGEF2, UBA5, ACE2, KLF4, ZDHHC15, ZMYM2, ARIH1, SHANK3, TRAF7, RGN, POLR2A, THAP1, ISCU, MSRB2, ZNF185, ACE, DHH,
ENPP5, RNF8, SLU7, APOBEC3F, SORD, DHX58, MEFV, LIMS1, CTCF, RNF125, NAPEPLD, PGGT1B, S100A7, TAB3, ZMYND8, MYRIP, ECE1, PKMYT1, CRIP2, SLC30A8, SEMG1, CALB1, PHF14, CHORDC1, PHEX,
SMPD1, MMP8, ZNF212, ENPP3, CYLD, LVRN, BIRC2, CHMP1A, TIMM13, LITAFD, ADH6, LACTB2, ZNF3, DUSP12, DNAJC24, NPEPPS, S100A9, SNCA, TRIM2, KAT6A, ERAP2, CDIP1, TAB2, SEC24C, KDM7A,
ZKSCAN5, ZNF90, GRIN2A, CXXC4, APOBEC3G, ZNF84, RAG1, ZFPL1, BAZ1B, ACER3, MT3, KDM2B, PRIM1, ZNF331
